Organism: Homo sapiens
Source: Enrichr library Enrichr Submissions TF-Gene Coocurrence
Set type: genes that most often occur with a transcription factor in gene lists submitted by users
Resource: http://amp.pharm.mssm.edu/Enrichr

Genes (299):
PRPF40A, RPL10A, SRSF3, LUC7L3, SF3B3, RPL28, RPS27A, FLNA, CCT7, MRPS12, HNRNPR, ILF3, ACLY, TMPO, SYNCRIP, PSAP, SRSF5, RPL10, HNRNPA0, G3BP2, MYL6, PTGES3, RPL3, HSP90AB1, RPS13,
KIF5B, RPS8, RPL35, EIF4G2, RPS10, GAPDH, CTNNA1, TPI1, FXR1, RPS14, RTN4, ANXA2, LMNB1, G3BP1, ATRX, RPL7A, DDX5, CALR, RPS16, TOP1, MAT2A, EEF1D, ARF4, NCOA3, AHNAK,
HSPA5, HNRNPC, CALM1, HNRNPA1, SERBP1, STMN1, RBBP7, RPS4X, SET, RPL13, EWSR1, IQGAP1, RPL6, RPS9, MTDH, FASN, EIF4G1, RPS18, CCT2, YWHAZ, TFRC, FUBP1, NUCKS1, TRIM28, RPL22,
HNRNPM, EIF5A, RPLP2, ATP2A2, PLEC, CCT3, POLR1G, PRDX1, KTN1, LMNA, DDX17, RPL4, BZW1, HSPA8, EIF4A2, EEF1G, PCBP2, CCT6A, PRRC2C, HNRNPD, PTBP1, DYNLL1, PRKAR1A, RBM25, RPL27,
TOP2B, SPTAN1, RPS23, RPS21, RPSA, ENO1, KPNA2, SF3B1, RPL12, NOP56, TPM3, UBE2D3, HSPA4, EPRS1, DPYSL2, RPL30, RPS20, ATP5F1A, HNRNPAB, RPS11, TNPO1, RPS24, RPL5, SLC25A5, PPP1CB,
RBM39, XRCC5, PCBP1, EIF3A, MYH9, SMC4, VCP, RPL9, RPL23, RPL31, SSB, RPS3, SRSF10, HSP90B1, NPM1, PSMA7, MRPS7, TPT1, HNRNPA2B1, YWHAE, EEF1B2, ILF2, RPS19, HSPD1, XPO1,
CTNNB1, EIF1, RPL8, GPI, EIF5, SMARCA5, TUBA1A, SLC25A3, PABPC1, RPS25, HNRNPK, GDI2, SRSF11, DYNC1H1, CLTC, NONO, MORF4L1, EIF3E, RPS3A, RPL17, CAPRIN1, HNRNPDL, ZFR, LDHB, SRSF1,
UBC, FUS, PTMA, HSPA9, RBMX, SMC3, HNRNPF, VIM, SFPQ, TRA2B, CSNK1A1, RACK1, HNRNPU, TPR, SLC38A2, DDR2, EEF1A1, CSDE1, YWHAQ, TRAF3, RPL11, THRAP3, RPL7, YBX1, TOP2A,
CCT8, ACTR3, MBNL1, CNBP, P4HB, HMGB1, HDAC2, MARCKS, SRSF6, TUBB, RPL19, PRNP, VDAC1, RPL13A, EIF4A1, HNRNPH1, NUCLEOLIN, RPL14, RANBP2, RPS6, BCLAF1, RPL18, SKP1, RPLP0, HUWE1,
ACTR2, PSIP1, RHOA, ACTB, SUB1, HNRNPA3, DDX1, HOOK1, RAD21, PKM, TUBA1B, PNN, EEF2, PPIA, SRSF7, KPNB1, MORF4L2, DHX9, ATP5F1B, CFL1, SON, CBX3, YWHAG, FLNB, RPL26,
PGK1, CCT5, PICALM, CCT4, RPS2, ATP5F1C, TCP1, PFN1, ACTG1, SRRM2, PARP1, RPL24, LDHA, HSPH1, EIF4B, DHX15, PAICS, SRSF2, RAN, FTH1, CTDSP2, RPL15, CSE1L, DDX3X, RPS5,
GNAS, RPS15, RPL21, NACA, RPS15A, NAP1L1, HNRNPL, YWHAB, NOP58, TUBB4B, RBBP4, PRPF8, DDX21, ALDOA, CANX, HSP90AA1, DEK, KHDRBS1, HSPB1, TARDBP, RPL27A, DNAJA1, H2AZ1, SPTBN1

Gene list: MATR3
